spermatogenic failure 50
Rattus norvegicus, Alliance of Genome Resources disease annotations

A spermatogenic failure that is characterized by azoospermia resulting from meiotic arrest at prophase I that has material basis in homozygous or compound heterozygous mutation in the XRCC2 gene on chromosome 7q36.1.

Identifier: DOID:0112272
Synonyms: SPGF50
Parent terms: is a autosomal recessive disease; is a spermatogenic failure; is a azoospermia
Evidence codes: IEA electronic annotation

Associated genes (1):
- Xrcc2 (X-ray repair cross complementing 2): implicated via orthology, IEA based on XRCC2 (Hsa)
